Spinocerebellar Ataxia and Plaque-Like Deposits
Homo sapiens, Rat Genome Database disease ontology annotations

Identifier: DOID:9008393
Parent terms: is a Spinocerebellar Ataxias
Evidence codes: IAGP association of genotype and phenotype

Genes annotated directly (1):
- PRNP (prion protein (Kanno blood group)): IAGP from ClinVar PMID:10050890; IAGP from ClinVar PMID:10360778; IAGP from ClinVar PMID:10581230; 1 more
